CEBPD 23245923 CHIPSEQ MEF MOUSE
Mus musculus (genes given as human orthologs), ChEA3, literature ChIP-seq library

Content: genes bound by the factor in one published ChIP-seq study

Putative targets (450):
A1BG, AADAT, ABCC12, ACTBL2, ACVR2A, ADAMTS5, ADAMTS6, ADCY9, ADGRL2, ADGRL4, ADGRV1, AEBP2, AGA, AGO3, AHI1, AKAP10, AKAP13, AKT3, ALPG, AMY2B, ANGPT1, ANK3, ANKS1B, API5, ARHGAP15,
ARHGAP21, ARHGAP28, ARHGEF28, ARID1B, ARID2, ARL6IP1, ATP2B1, ATP2C1, ATP6V1A, ATRNL1, AXIN2, B3GALNT1, B3GALT1, B3GALT2, B3GNT2, BABAM2, BACH1, BANK1, BANP, BARD1, BARX2, BASP1, BAZ2B, BBS9, BBX,
BCAR3, BCL2L1, BHLHE40, BICC1, BICD1, BLM, BMPR1B, BMPR2, BTAF1, BTG1, CADM2, CALCRL, CAMK2D, CASP12, CBLB, CBLN2, CCDC50, CCDC90B, CCN2, CCN3, CCNC, CCNYL1, CDC27, CDH11, CDH18,
CDH5, CDH6, CDK19, CDKL4, CELF2, CERS4, CGGBP1, CGNL1, CHD7, CHD9, CHORDC1, CILP, CITED2, CMTM4, CNGB3, COBL, COL12A1, COL18A1, COL1A2, COQ8A, CPEB3, CPNE8, CRYBG3, CSGALNACT1, CSMD3,
CTH, CTNND2, CTSK, CXCL5, DCSTAMP, DCUN1D3, DENND2D, DIP2B, DLC1, DNAJB9, DNAJC1, DNAJC10, DOCK8, DPH6, DSEL, DYNC1LI1, DYRK1A, EDIL3, EEA1, EFNB2, EIF3H, EPHA3, EPHA4, EPM2A, ERCC5,
EXOC6B, EXT1, EYA4, FAM107B, FAM114A2, FARS2, FAT1, FBXW11, FGF10, FGF16, FGF7, FGFR2, FGGY, FIGN, FLRT3, FOXP1, FRS2, FTO, FYN, GADD45A, GALM, GAP43, GATA3, GATAD2A, GCNT1,
GCNT2, GFRA1, GHR, GLCE, GLI3, GMEB2, GPC5, GRAMD2B, GRB14, GSDMC, GXYLT1, HAS1, HAS2, HEG1, HEMK2, HNRNPUL2, HS3ST5, HSPA9, IFT70B, IKZF2, IL33, IL5, IL7, ING2, INPP5F,
INTS2, INVS, IRS2, IRX3, IVNS1ABP, JADE1, KANK1, KAT6B, KCNJ2, KDM4A, KIAA1217, KIF20B, KIF21A, KLF3, KLF4, KLHL14, LAMC1, LAMC3, LARGE1, LBR, LCA5, LCLAT1, LHFPL2, LIPA, LIPN,
LMO7, LNPEP, LNPK, LPP, LRRC4C, LRRIQ3, LYPD6B, LYSMD4, MAF, MAGI1, MAGI3, MAML2, MAPK1IP1L, MARCKS, MBD5, MBNL1, MCF2L, MCTP2, MCUB, MECOM, MED27, MEIS1, MEIS2, METTL15, METTL8,
MID1, MIER1, MIR21, MIR218-1, MIR491, MIR599, MIRLET7I, MLANA, MLF1, MMADHC, MME, MMP16, MORF4L1, MRPL14, MRTFA, MSH6, MSR1, MTMR10, MTUS1, MYLK, MYO3B, MYOM2, N4BP1, NAF1, NBEA,
NBEAL1, NDN, NEGR1, NFE2L2, NFIA, NFIB, NHLRC3, NIPBL, NR2F1, NR2F2, NR6A1, NRG1, NRP1, NT5E, NUAK1, NUDT12, NUP58, OSBPL6, PALLD, PAPPA2, PARD3, PARD3B, PAX1, PAX6, PBX3,
PCDH18, PCDH20, PCDH9, PDE1A, PDHX, PDLIM3, PDLIM5, PGAP1, PHLPP1, PKD1L3, PKHD1, PKN2, PLA2G4A, PLAU, PLEKHA5, PLXDC2, POC1B, POFUT3, POPDC2, PPARGC1A, PPHLN1, PPP3CA, PPP4R3B, PRKAR2B, PRKG1,
PRPF18, PRUNE2, PSD3, PSEN1, PSMD14, PSME3IP1, PTBP2, PTEN, PTGER4, PTHLH, PTK2, QTMAN, RAB30, RAD51B, RAG2, RALGAPB, RAP1A, RAPGEF4, RASA1, RBFOX2, RBL2, RC3H1, REL, RERE, RFWD3,
RFX3, RGMA, RIPK2, RNF11, RNF150, RPGRIP1L, RPRM, RPS24, RPS6, RUNX1T1, RXFP2, SAMD12, SAMD4A, SCAMP1, SDC2, SEBOX, SEMA3A, SETBP1, SH3TC2, SIK3, SIM1, SKOR1, SLC10A2, SLC12A8, SLC1A3,
SLC25A26, SLC5A9, SLC6A14, SLC6A6, SLC7A11, SLCO1C1, SLFNL1, SLITRK1, SLITRK5, SMCHD1, SNTB1, SNX7, SORCS1, SPAG17, SPART, SPP1, SRPK1, SRSF7, SSTR4, ST3GAL1, ST3GAL5, STAG1, STXBP5, SUCNR1, SUDS3,
SUMO1, SVIP, TACC2, TAF3, TANC2, TANK, TAOK1, TAX1BP1, TBC1D4, TBC1D5, TBCK, TBK1, TBR1, TBXT, TCF7L2, TENM1, TENM2, TENM4, TERF2, TGFBR2, THEMIS, TLE4, TLR4, TM4SF4, TMEFF2,
TMEM135, TMEM138, TMEM26, TMEM63A, TMX3, TNC, TNFRSF11A, TNFRSF11B, TRIB1, TRIB2, TRIM27, TRIM37, TRPM3, TRPM6, TRPS1, TSC22D2, TSSK2, TTC1, TTC21B, TTLL7, TUBB4B, TUSC1, TXNDC11, TXNDC5, UBE2D3,
UBR3, UHRF2, UNC5C, UPP2, UQCRH, USP24, USP38, USP45, USP6NL, UTP23, VEGFC, VPS54, WAC, WDFY3, XPR1, YES1, ZBTB20, ZC3H12C, ZEB2, ZFAND3, ZFAND6, ZFAT, ZFHX4, ZFPM2, ZPLD1
